MBNL2
Homo sapiens, Harmonizome dataset Pathway Commons Protein-Protein Interactions

muscleblind-like splicing regulator 2. This gene is a member of the muscleblind protein family which was initially described in Drosophila melanogaster. This gene encodes a C3H-type zinc finger protein that modulates alternative splicing of pre-mRNAs. Muscleblind proteins bind specifically to expanded dsCUG RNA but not to normal size CUG repeats and may thereby play a role in the pathophysiology of myotonic dystrophy. Several alternatively spliced transcript variants have been described but the full-length natures of only some have been determined. [provided by RefSeq, Mar 2012] (NCBI Entrez Gene Database, 10150)

Link: http://www.ncbi.nlm.nih.gov/gene/10150
Set type: interacting protein
Association: protein-protein associations from low-throughput or high-throughput protein-protein interaction data
Measurement: association by data aggregation

Genes (5):
- BMI1 (BMI1 proto-oncogene, polycomb ring finger)
- ELAVL1 (ELAV like RNA binding protein 1)
- HNF1A (HNF1 homeobox A)
- TAF1 (TATA-box binding protein associated factor 1)
- UBC (ubiquitin C)
